Basal ganglia gliosis
Homo sapiens, DisGeNET, all sources

UMLS: C2750915
Class: Finding

Score 0.1 to 0.3 (10):
- ADAR (adenosine deaminase RNA specific)
- MT-ATP6 (mitochondrially encoded ATP synthase 6)
- NDUFB8 (NADH:ubiquinone oxidoreductase subunit B8)
- NDUFS2 (NADH:ubiquinone oxidoreductase core subunit S2)
- PRNP (prion protein (Kanno blood group))
- SURF1 (SURF1 cytochrome c oxidase assembly factor)
- VRK1 (VRK serine/threonine kinase 1)
- SCO2 (synthesis of cytochrome C oxidase 2)
- NUP62 (nucleoporin 62)
- NDUFAF3 (NADH:ubiquinone oxidoreductase complex assembly factor 3)
